Organism: Homo sapiens
Source: DisGeNET, all sources
Class: Finding

Score 0.1 to 0.3 (18):
ARSA, HINT1, HNRNPA1, HNRNPA2B1, HSPB1, MPV17, PSAP, SPG7, TBCE, VCP, PLA2G6, MFN2, SLC12A6, SCO2, HSPB8, DCAF8, ALS2, FBXO38

Disease: EMG: chronic denervation signs
UMLS: C4025614
